Organism: Rattus norvegicus
Source: miEAA, miRBase Seed family mature

microRNAs (1):
rno-miR-361-3p

microRNA set: CCCCAGG
